Idiopathic scoliosis
Homo sapiens, DisGeNET, all sources

UMLS: C0595995
Class: Acquired Abnormality

Score below 0.1, mostly text-mined (46):
ESR1, CHD7, ESR2, IL6, MAPK7, SMS, POC5, RSS, MIR10B, ACHE, ACTB, ACTN3, AQP6, BCL2, RUNX2, COL1A2, COL2A1, ACE, CELSR2, GAPDH, GHR, GJB2, IL1B, KIF22, MMP3,
GADD45B, PAX1, SH3GL1, TGFB1, TIMP2, EOS, MED13, LBX1, CHL1, TOB2, FGF22, SNTG1, ADGRG6, SLC39A8, NLRP3, KIF6, IS1, MIR15A, MIR15B, MIR21, HOTAIR
